# CAMTA2 (calmodulin binding transcription activator 2)

Organism: Homo sapiens
Source: TransmiR v3, ChIP-seq

Level 1: binding at a predicted promoter (14):
- hsa-mir-6859-2
- hsa-mir-153-1
- hsa-mir-4441
- hsa-mir-2467
- hsa-mir-6724-3
- hsa-mir-10396a
- hsa-mir-12136
- hsa-mir-4793
- hsa-mir-3648-2
- hsa-mir-4440
- hsa-mir-7-3
- hsa-mir-1302-3
- hsa-mir-4485
- hsa-mir-1302-10

Level 2: binding at a promoter supported by high-throughput data (7):
hsa-mir-1292, hsa-mir-4503, hsa-mir-4707, hsa-mir-4782, hsa-mir-5089, hsa-mir-612, hsa-mir-6859-3
